Organism: Mus musculus
Source: Enrichr library TRRUST Transcription Factors 2019
Set type: curated targets of a transcription factor
Resource: https://www.grnpedia.org/trrust/

Genes (9):
Nppa Cdkn2a Cdkn1b Gja1 Gja3 Cdkn1a Mycn Grem1 Tyrp1

Gene list: TBX2 mouse
